GO term: small GTPase-mediated signal transduction
Species: Gallus gallus
Database: Gene Ontology annotations
Description: An intracellular signaling cassette in which a small monomeric GTPase relays a signal.
Identifier: GO:0007264
Synonyms: small GTPase mediated signal transduction
Parent terms: is a intracellular signaling cassette
Child terms with annotated genes: Ras protein signal transduction (31); Rho protein signal transduction (35); Rac protein signal transduction (9); Rab protein signal transduction (11); Ral protein signal transduction (3); Rap protein signal transduction (12)
Aspect: biological process
Evidence codes: IBA biological aspect of ancestor; IEA electronic annotation

Genes annotated directly (2):
- TIAM2 (T-cell lymphoma invasion and metastasis 2): involved in, IEA; IBA
- RALBP1 (ralA binding protein 1): involved in, IEA; IBA

Genes annotated directly: involved in, IEA (51):
A0A8V0ZWD6, A0A8V1A8K7, ARHGAP18, ARHGEF18, BCAR3, BCR, CCDC88A, CHM, DAPK1, DOCK1, DOCK11, DOCK2, DOCK2B, DOCK3, DOCK4, DOCK5, DOCK7, DOCK8, DOCK9, GDI1, GMIP, KNDC1, LRRK1, LRRK2, MFHAS1,
PLCE1, RABIF, RAC1, RALGPS1, RALGPS2, RAPGEF1, RAPGEF2, RAPGEF3, RAPGEF4, RAPGEF5, RAPGEF6, RAPGEFL1, RASGEF1A, RASGEF1B, RASGEF1C, RASGRF1, RASGRF2, RASGRP1, RASGRP3, RGL1, RGL2, RGL4, SH2D3C, SOS1, SOS2,
TIAM1

Genes annotated directly: involved in, IBA (17):
- AKAP13 (A-kinase anchoring protein 13)
- ARHGAP12 (Rho GTPase activating protein 12)
- ARHGAP15 (Rho GTPase activating protein 15)
- ARHGAP27 (Rho GTPase activating protein 27)
- ARHGAP31 (Rho GTPase activating protein 31)
- ARHGAP33 (Rho GTPase activating protein 33)
- ARHGAP8 (Rho GTPase activating protein 8)
- ARHGEF28 (Rho guanine nucleotide exchange factor 28)
- DIRAS1 (DIRAS family GTPase 1)
- DIRAS2 (DIRAS family GTPase 2)
- IFT27 (intraflagellar transport 27)
- LOC101749378 (rho GTPase-activating protein 30-like)
- LOC107050724 (proto-oncogene vav-like)
- RALGAPA1 (Ral GTPase activating protein catalytic alpha subunit 1)
- RASL10A (RAS-like, family 10, member A)
- TSC2 (tuberous sclerosis 2)
- VAV3 (vav 3 guanine nucleotide exchange factor)

Further genes annotated to more specific terms (78):
COL1A2, CDC42EP3, RAP1B, RAB9B, MICALL2, RAB35, ROCK1, RAB39A, RIT1, RB1, RHOT2, BRAP, DOK3, A0A8V0Z084, RTKN, CDC42EP1, NKIRAS2, MYO9B, KSR2, NCKAP1, RAB12, NISCH, LOC429032, LOC107050775, GNA13,
ROCK2, CDK2, GARRE1, USP8, RAP2A, NGFR, CYFIP1, ARHGDIB, RAB30, RAP2B, AGTR1, ADGRG1, C15orf62, KSR1, PHACTR4, RHOT1, ARHGEF11, RAB33B, GNA12, ARHGAP5, DOK2, BCL6, MAP3K20, MAPKAPK5, RAB39B,
RAB21, NTN1, CDC42EP4, A0A8V0YDX6, CTNNAL1, ARHGEF12, ARHGDIG, SGSM3, RASSF1, RALA, RACGAP1, CCNA2, RALGAPA2, CDC42EP2, RAB9A, ARHGDIA, EPS8L2, NRAS, DOK1, RIPOR1, RAP1A, EXPH5, HRAS, TAX1BP3, FARP1,
ELMO1, RHOA, NKIRAS1
